Organism: Mus musculus
Source: Mouse Genome Informatics, Mammalian Phenotype annotations of single-gene genotypes

Genes whose perturbation gives this phenotype (5):
- b2b1060Clo: b2b1060Clo/b2b1060Clo
- b2b2362Clo: b2b2362Clo/b2b2362Clo
- Myh10 (myosin, heavy polypeptide 10, non-muscle): Myh10<tm3.1Rsad>/Myh10<tm3.1Rsad> PMID:24825879
- Zic3 (zinc finger protein of the cerebellum 3): Zic3<tm1Jwb>/Y PMID:17127413
- Slit3 (slit guidance ligand 3): Slit3<b2b2362.1Clo>/Slit3<b2b2362.1Clo>

Phenotype: ectopia cordis
congenital condition in which the heart is exposed and/or protruding from the thorax due to abnormal development of the sternum, pericardium and/or the abdominal wall
Identifier: MP:0011660
Parent terms: is a abnormal heart position or orientation
